Organism: Danio rerio
Source: FishEnrichr library GO Biological Process GeneRIF
Set type: genes linked to the term through PubMed papers that mention both

Genes (14):
- acvrl1 (activin A receptor like type 1)
- bmp10 (bone morphogenetic protein 10)
- bmp4 (bone morphogenetic protein 4)
- gdf3 (growth differentiation factor 3)
- inhbaa (inhibin subunit beta Aa)
- inhbab (inhibin subunit beta Ab)
- inhbb (inhibin subunit beta B)
- lft1 (lefty1)
- ndr1 (nodal-related 1)
- smad3a (SMAD family member 3a)
- smad3b (SMAD family member 3b)
- tbx2b (T-box transcription factor 2b)
- tbx5a (T-box transcription factor 5a)
- tdgf1 (teratocarcinoma-derived growth factor 1)

Gene set: activin receptor signaling pathway (GO:0032924)
